Curated Gene Ontology annotations of one organism
Evidence codes: EXP inferred from experiment; IDA direct assay; ISS sequence or structural similarity

host cell membrane (cellular component, GO:0033644)
- VIII (Capsid protein G8P): located in, ISS

host cell plasma membrane (cellular component, GO:0020002)
- I (Gene 1 protein): located in, EXP PMID:35746635
- IV (Virion export protein): located in, ISS

rolling circle single-stranded viral DNA replication (biological process, GO:0039684)
- II (Replication-associated protein G2P): involved in, IDA PMID:4930572
- V (DNA-Binding protein G5P): involved in, IDA PMID:4939035

Organism: Inovirus M13
